Organism: Homo sapiens
Source: Enrichr library BioPlex 2017
Set type: proteins that physically interact with the named protein or belong to its complex
Resource: http://bioplex.hms.harvard.edu/

Genes (17):
IKZF5, MRPL10, MRPL12, MRPL28, MRPL35, MRPL39, MRPL4, MRPL41, MRPL42, MRPL47, MRPL50, MRPS30, PDGFB, RBMS3, RPL13, RPS8, ZNF317

Gene list: MRPL30
